# nucleus

Organism: Dictyostelium discoideum
Source: Gene Ontology annotations
Aspect: cellular component
Further genes annotated only to more specific terms: 329
Evidence codes: EXP inferred from experiment; IBA biological aspect of ancestor; IC inferred by curator; IDA direct assay; IEA electronic annotation; IMP mutant phenotype; IPI physical interaction; ISS sequence or structural similarity; TAS traceable author statement

A membrane-bounded organelle of eukaryotic cells in which chromosomes are housed and replicated. In most cells, the nucleus contains all of the cell's chromosomes except the organellar chromosomes, and is the site of RNA synthesis and processing. In some species, or in specialized cell types, RNA metabolism or DNA replication may be absent.

Genes annotated directly (164):
- blm: is active in, IBA | located in, IC; IEA
- aif: is active in, IDA PMID:11598188; IDA (existence starts and ends during programmed cell death) PMID:22279946 | located in, IEA
- rnf113: located in, IDA PMID:28847951
- agnA: is active in, IBA | part of, IDA PMID:25352599
- DDB_G0281803: located in, IDA PMID:23616924
- hbx5-1: is active in, IDA (part of asexual reproduction) PMID:38325371; IDA PMID:39672161; IBA | located in, IEA
- erkA: is active in, IBA | located in, IDA PMID:20079430
- psmB4-1: is active in, IBA | located in, IPI with psmA7 PMID:8130037; IEA
- dclre1: is active in, IBA | located in, IC PMID:21536833; IEA
- DDB_G0270338: is active in, IDA PMID:19576222 | located in, IEA
- dimB: is active in, IDA (existence starts and ends during response to differentiation-inducing factor 1) PMID:16396914; IDA (existence starts and ends during response to differentiation-inducing factor 1) PMID:16410410; IDA (existence overlaps sorocarp development) PMID:21458438; IBA | located in, IEA
- osbG: located in, IDA PMID:37676004
- DG1062: is active in, IBA | located in, ISS PMID:18701541
- agnB: is active in, IBA | part of, IDA PMID:25352599
- dnmA (DNA -methyltransferase): is active in, IDA PMID:16282589; IDA PMID:23877245; IBA | located in, IEA
- cpnC: located in, IDA PMID:30012091; IEA
- capA-2: located in, IDA (existence overlaps sorocarp development) PMID:3550809
- tcf25: located in, IDA (exists during sorocarp development) PMID:21468302; ISS; IEA
- DDB_G0291342: is active in, IBA | located in, IDA (existence starts and ends during calcium-mediated signaling) PMID:22944283; IEA
- gtaC: is active in, IDA PMID:18367552; IDA PMID:24653039; IDA PMID:39672161; IBA
- mybA: is active in, IBA | located in, IC PMID:9334183; IEA
- psmB2: is active in, IBA | located in, IPI with psmA7 PMID:8130037; IEA
- pinA: is active in, IBA | located in, IDA PMID:27836548
- DDB_G0269426: is active in, IDA PMID:27272207; IBA
- dstC: is active in, IDA (existence starts and ends during response to differentiation-inducing factor 1) PMID:11336701; IDA PMID:12506009; IBA | located in, IMP PMID:12771188; IEA
- CRTF: located in, IDA PMID:11493573; IEA
- cenA (hypothetical protein): is active in, IBA | located in, IDA PMID:11713866; IEA
- cenB: is active in, IBA | located in, IDA PMID:19465563; IEA
- DDB_G0277075: is active in, IBA | located in, IDA PMID:21193547
- DDB_G0277375: located in, IEA | part of, IDA PMID:27272207
- vps32: located in, IDA PMID:15708561; IEA
- H2Bv3: is active in, IBA | located in, IDA PMID:15527790; IEA
- DDB_G0281991: is active in, IBA | located in, IDA PMID:26036668; IEA
- cdk8: is active in, IDA PMID:15196949; IBA | located in, ISS; IEA
- sun2: located in, IDA PMID:20887559
- cudA: is active in, IBA | located in, IDA PMID:9226443
- psmA1: is active in, IBA | located in, IPI with psmA7 PMID:8130037; IEA
- DDB_G0279285: is active in, IBA | part of, IDA PMID:27132113
- cofA (hypothetical protein): located in, IDA PMID:9410873
- drkD: located in, IDA PMID:33763419
- adprt1B: located in, IDA PMID:21807880; ISS; IEA
- rpb1: located in, IDA PMID:18992223; ISS; IEA
- helF: is active in, IDA PMID:16456031
- cpnB-2: located in, IDA PMID:30012091; IEA
- ppp4C (protein phosphatase 4 catalytic subunit): colocalizes with, IDA PMID:17353263 | located in, IEA
- rpb4 (DNA-directed RNA polymerase II subunit 4): located in, IEA | part of, IDA PMID:18992223
- fpaA: is active in, IBA | located in, IEA | part of, IDA PMID:11358877
- hbx5-2: is active in, IDA (part of asexual reproduction) PMID:38325371; IDA PMID:39672161; IBA | located in, IEA
- gbfA (G-box binding factor): located in, IDA PMID:8125261; IEA
- cdk5: is active in, IDA PMID:21766205; IBA
- mrps4: colocalizes with, IMP PMID:14709810
- sahA: located in, IDA PMID:11728467; IDA PMID:15358428
- culD (hypothetical protein): is active in, IBA | located in, IDA PMID:21193547; IEA
- DDB_G0280079: is active in, IBA | located in, IC; IEA
- ate1: located in, IDA PMID:30586322
- cpnF: located in, IDA PMID:30012091
- kif12: colocalizes with, IDA PMID:15546981 | located in, IEA
- rnrB-1: colocalizes with, ISS PMID:8950185
- mekA (MAP kinase kinase): located in, IDA PMID:12062087; IDA PMID:25941378; IEA
- pcna: located in, IDA PMID:18367554; ISS; IEA
- dstB: is active in, IBA | located in, IDA PMID:14701681; IEA
- psmB4-2: is active in, IBA | located in, IPI with psmA7 PMID:8130037; IEA
- sir2D: is active in, IBA | located in, IDA PMID:27528044; IDA PMID:31016257
- psmA2: located in, IPI with psmA7 PMID:8130037; IEA
- mybB: is active in, IBA | located in, IC PMID:9620859; IEA
- hd: is active in, IDA PMID:30916411 | located in, IEA
- tra1: is active in, IBA | located in, ISS PMID:16243037
- cak1-1: is active in, IBA | located in, IDA PMID:10880352; IEA
- wrky1: is active in, IBA | located in, IC PMID:15629062; ISS; IEA
- repE: is active in, IBA | located in, IDA PMID:21193547; IEA
- ku70: located in, IEA; ISS PMID:16112620; ISS PMID:16243037
- trmt61: is active in, IBA | located in, ISS; IEA | part of, ISS
- kif10 (kinesin family member 10): is active in, IDA (existence overlaps mitotic cell cycle) PMID:32272590; IBA
- exo1: located in, IC PMID:21536833; ISS; IEA
- fttB: located in, IDA (existence overlaps mitotic cytokinesis) PMID:25298405
- dwwA: located in, IDA PMID:14595117; IEA
- prpf4B (DYRK family protein kinase): is active in, IDA PMID:40531620 | located in, ISS; IEA
- pefB: located in, IDA PMID:11927596
- psmA3: is active in, IBA | located in, IPI with psmA7 PMID:8130037; IEA
- drnB: is active in, IBA | part of, IDA PMID:20600701
- DDB_G0285149: located in, IDA PMID:37070811
- cupC: is active in, IBA | located in, IDA PMID:14871937; IEA
- sgkA (sphingosine kinase): located in, IDA PMID:15643073; IEA
- mybE: located in, IEA | part of, IDA PMID:16571632
- cupA: is active in, IBA | located in, IDA PMID:14871937; IEA
- mvpA: is active in, IBA | located in, IEA | part of, IDA PMID:8270627
- psmA5: is active in, IBA | located in, IPI with psmA7 PMID:8130037; IEA
- cupG: is active in, IBA | located in, IDA PMID:14871937; IEA
- kif2: is active in, IBA | located in, IDA PMID:10854856; IEA
- fpaB-2: is active in, IBA | located in, IEA | part of, IDA PMID:11358877
- dimA: is active in, IDA (existence starts and ends during response to differentiation-inducing factor 1) PMID:16410410; IBA | located in, IEA
- fthS: located in, IDA PMID:16356468
- eIF6: is active in, IBA | part of, IDA PMID:16814427
- rcdK: is active in, IDA (existence overlaps sorocarp development) PMID:24046445; IBA
- psmA7: is active in, IBA | located in, IDA PMID:8130037; IEA
- H3c: is active in, IBA | located in, IDA PMID:20600701; IEA
- nxnA: is active in, IBA | part of, IDA PMID:7657724
- pslA (hypothetical protein): located in, IDA PMID:9636072; IEA
- fpaB-1: is active in, IBA | located in, IEA | part of, IDA PMID:11358877
- DDB_G0271732: is active in, ISS | located in, IEA
- dotA: is active in, IBA | located in, IDA PMID:21187070; ISS; IEA
- lig4 (BRCT domain-containing protein): located in, ISS; IEA; ISS PMID:16112620
- DDB_G0268168: is active in, IDA PMID:22682495; IBA
- ku80 (ATP-dependent DNA helicase): located in, IEA; ISS; ISS PMID:16112620; ISS PMID:16243037
- DDB_G0272384: is active in, IBA | located in, IC; IEA
- calA (hypothetical protein): is active in, IDA PMID:23063531
- sir2E: is active in, IBA | located in, IDA PMID:18707607; IEA
- psmB5: is active in, IBA | located in, IPI with psmA7 PMID:8130037; IEA
- tor (FRAP subfamily protein kinase): is active in, IBA | located in, IDA PMID:26460541
- msh6: is active in, IBA | located in, IEA | part of, ISS
- DDB_G0272368: located in, IDA PMID:22809629 | part of, IDA PMID:32531280
- dstA: is active in, IDA PMID:11032815; IDA PMID:12506009; IDA (existence overlaps sorocarp stalk cell differentiation) PMID:9670017; IBA | located in, IEA
- mip1-2: is active in, IDA PMID:12062087; IBA
- DDB_G0269284: is active in, IBA | located in, IDA PMID:27997579
- DDB_G0284679: is active in, IBA | located in, IDA PMID:26036668
- bdp1: located in, IC PMID:17923679
- erkB (ERK subfamily protein kinase): is active in, IDA PMID:20079430; IDA (existence overlaps cellular response to cAMP) PMID:8670837; IBA
- bzpN: colocalizes with, IDA PMID:21760904 | located in, IEA
- psmB7: is active in, IBA | located in, IPI with psmA7 PMID:8130037; IEA
- set1: is active in, IC PMID:16469305 | located in, IEA
- cupB: is active in, IBA | located in, IDA PMID:14871937; IEA
- ints11: is active in, ISS; IBA | located in, ISS; IEA
- cypE: located in, IDA PMID:11690648; IEA
- gefQ: located in, IDA PMID:18504297
- srfA: is active in, IBA | located in, IC PMID:9729488; IEA
- DDB_G0282853: part of, TAS PMID:32850852
- ubpA: is active in, IBA | located in, TAS PMID:9786928
- smkA: located in, IDA PMID:16107728; IEA
- psmB3: is active in, IBA | located in, IPI with psmA7 PMID:8130037; IEA
- cpnB-1 (copine B): located in, IDA PMID:30012091; IEA
- tbpA (TATA-binding protein): located in, IC PMID:17923679; IEA
- PIPkinA: located in, IDA PMID:11689442
- pppA: colocalizes with, IDA PMID:10452519
- psmA6: is active in, IBA | located in, IPI with psmA7 PMID:8130037; IEA
- adprt1A: is active in, IDA PMID:21807880; IC PMID:28252050 | located in, IEA
- DDB_G0270306: is active in, IBA | located in, ISS PMID:18701541
- mybG: is active in, IDA (part of asexual reproduction) PMID:38325371 | located in, IEA
- DDB_G0275289: located in, IC
- cak1-2: is active in, IBA | located in, IDA PMID:10880352; IEA
- ercc8: located in, IC
- brf1: is active in, IBA | located in, IC PMID:17923679; IEA
- psmB1: is active in, IBA | located in, IPI with psmA7 PMID:8130037; IEA
- capA-1: located in, IDA (existence overlaps sorocarp development) PMID:3550809
- psmB6: is active in, IBA | located in, IPI with psmA7 PMID:8130037; IEA
- atg17: located in, IDA PMID:26246495
- DDB_G0276057: located in, IDA PMID:32879008
- orcB: located in, IDA PMID:17391056; IEA
- psmA4: is active in, IBA | located in, IPI with psmA7 PMID:8130037; IEA
- cupF: is active in, IBA | located in, IDA PMID:14871937; IEA
- rnrB-2: colocalizes with, ISS PMID:8950185
- trmt6: is active in, IBA | located in, ISS; IEA | part of, ISS
- DDB_G0274743: colocalizes with, IDA PMID:21933174
- cupD: is active in, IBA | located in, IDA PMID:14871937; IEA
- mvpB: is active in, IBA | located in, IDA PMID:8270627; IEA
- casK: is active in, IDA PMID:6323182; IBA
- DDB_G0287317: is active in, IDA (part of DDANAT:0000405) PMID:29704004; IBA
- stkA: is active in, IBA | located in, IDA PMID:8898200; IEA
- mybC: is active in, IBA | located in, IDA PMID:10331990; IEA
- numA: located in, EXP PMID:11919178; EXP PMID:15896312; IEA
- DDB_G0286447: is active in, IBA | located in, ISS PMID:18701541
- psmE3 (proteasome activator 28 subunit): located in, IDA PMID:19411624; IEA
- H1: is active in, IBA | located in, IDA PMID:11973364; IEA
- DDB_G0286931: colocalizes with, IDA PMID:28049717
- mip1-1 (MEK1 interacting protein 1): is active in, IDA PMID:12062087; IBA

Genes annotated directly: is active in, IBA (485):
act29, act32, adk, agnC, agnD, agnE, alkB, arcB, arpH, aurK, bopA, btg, bub1, cdc25, cdc7, cdk1, cdk11, cinD-1, cinD-2, cks1, clkA, cnrI, cnrN, commd5, culA,
culB, culE, cupJ, cycA, cycB, cycD, cycK, cycL, DDB_G0267502, DDB_G0267526, DDB_G0267532, DDB_G0267556, DDB_G0267596, DDB_G0267706, DDB_G0267768, DDB_G0267794, DDB_G0267822, DDB_G0267842, DDB_G0267886, DDB_G0268010, DDB_G0268042, DDB_G0268044, DDB_G0268078, DDB_G0268126, DDB_G0268158,
DDB_G0268288, DDB_G0268334, DDB_G0268386, DDB_G0268558, DDB_G0268572, DDB_G0268642, DDB_G0268790, DDB_G0268866, DDB_G0269406, DDB_G0269442, DDB_G0269628, DDB_G0269744, DDB_G0269936, DDB_G0270046, DDB_G0270100, DDB_G0270118, DDB_G0270170, DDB_G0270176, DDB_G0270202, DDB_G0270344, DDB_G0270358, DDB_G0270410, DDB_G0270432, DDB_G0270618, DDB_G0270634,
DDB_G0270744, DDB_G0270760, DDB_G0270828, DDB_G0270972, DDB_G0271054, DDB_G0271730, DDB_G0271760, DDB_G0271838, DDB_G0271928, DDB_G0271982, DDB_G0272016, DDB_G0272082, DDB_G0272176, DDB_G0272186, DDB_G0272196, DDB_G0272484, DDB_G0272620, DDB_G0272662, DDB_G0272688, DDB_G0272797, DDB_G0272839, DDB_G0272997, DDB_G0273027, DDB_G0273053, DDB_G0273149,
DDB_G0273237, DDB_G0273253, DDB_G0273393, DDB_G0273589, DDB_G0273591, DDB_G0273595, DDB_G0273673, DDB_G0274007, DDB_G0274013, DDB_G0274073, DDB_G0274075, DDB_G0274161, DDB_G0274165, DDB_G0274351, DDB_G0274405, DDB_G0274523, DDB_G0274613, DDB_G0274789, DDB_G0274795, DDB_G0274813, DDB_G0274827, DDB_G0274829, DDB_G0274921, DDB_G0275053, DDB_G0275091,
DDB_G0275129, DDB_G0275203, DDB_G0275307, DDB_G0275415, DDB_G0275555, DDB_G0275737, DDB_G0275823, DDB_G0275983, DDB_G0276213, DDB_G0276445, DDB_G0276543, DDB_G0276713, DDB_G0276873, DDB_G0277047, DDB_G0277065, DDB_G0277197, DDB_G0277217, DDB_G0277331, DDB_G0277341, DDB_G0277391, DDB_G0277481, DDB_G0277539, DDB_G0277775, DDB_G0277813, DDB_G0277951,
DDB_G0277993, DDB_G0278111, DDB_G0278247, DDB_G0278339, DDB_G0278481, DDB_G0278487, DDB_G0278573, DDB_G0278587, DDB_G0278829, DDB_G0278973, DDB_G0279111, DDB_G0279155, DDB_G0279243, DDB_G0279247, DDB_G0279263, DDB_G0279329, DDB_G0279373, DDB_G0279597, DDB_G0279635, DDB_G0279655, DDB_G0279663, DDB_G0279767, DDB_G0279809, DDB_G0279831, DDB_G0279863,
DDB_G0280007, DDB_G0280017, DDB_G0280143, DDB_G0280177, DDB_G0280343, DDB_G0280393, DDB_G0280425, DDB_G0280557, DDB_G0280643, DDB_G0280855, DDB_G0281091, DDB_G0281243, DDB_G0281261, DDB_G0281319, DDB_G0281419, DDB_G0281543, DDB_G0281595, DDB_G0281619, DDB_G0281679, DDB_G0281687, DDB_G0281737, DDB_G0281747, DDB_G0281833, DDB_G0281837, DDB_G0281907,
DDB_G0281963, DDB_G0281981, DDB_G0282033, DDB_G0282115, DDB_G0282161, DDB_G0282185, DDB_G0282221, DDB_G0282241, DDB_G0282441, DDB_G0282479, DDB_G0282611, DDB_G0282655, DDB_G0282695, DDB_G0282893, DDB_G0282901, DDB_G0282905, DDB_G0283065, DDB_G0283301, DDB_G0283337, DDB_G0283347, DDB_G0283443, DDB_G0283495, DDB_G0283565, DDB_G0283625, DDB_G0283737,
DDB_G0283749, DDB_G0283863, DDB_G0283945, DDB_G0283973, DDB_G0284007, DDB_G0284059, DDB_G0284069, DDB_G0284153, DDB_G0284167, DDB_G0284173, DDB_G0284243, DDB_G0284321, DDB_G0284369, DDB_G0284441, DDB_G0284575, DDB_G0284587, DDB_G0284853, DDB_G0284889, DDB_G0285057, DDB_G0285059, DDB_G0285209, DDB_G0285361, DDB_G0285363, DDB_G0285489, DDB_G0285529,
DDB_G0285531, DDB_G0285563, DDB_G0285653, DDB_G0285657, DDB_G0285837, DDB_G0286129, DDB_G0286223, DDB_G0286331, DDB_G0286347, DDB_G0286365, DDB_G0286465, DDB_G0286481, DDB_G0286485, DDB_G0286567, DDB_G0286605, DDB_G0287017, DDB_G0287069, DDB_G0287111, DDB_G0287149, DDB_G0287153, DDB_G0287381, DDB_G0287417, DDB_G0287541, DDB_G0287545, DDB_G0287551,
DDB_G0287857, DDB_G0288007, DDB_G0288039, DDB_G0288099, DDB_G0288129, DDB_G0288133, DDB_G0288277, DDB_G0288351, DDB_G0288367, DDB_G0288495, DDB_G0288529, DDB_G0288547, DDB_G0288549, DDB_G0288673, DDB_G0289007, DDB_G0289041, DDB_G0289097, DDB_G0289303, DDB_G0289309, DDB_G0289545, DDB_G0289587, DDB_G0289713, DDB_G0289861, DDB_G0289893, DDB_G0289921,
DDB_G0289963, DDB_G0290025, DDB_G0290027, DDB_G0290073, DDB_G0290127, DDB_G0290183, DDB_G0290301, DDB_G0290401, DDB_G0290893, DDB_G0290947, DDB_G0290985, DDB_G0291003, DDB_G0291059, DDB_G0291111, DDB_G0291133, DDB_G0291159, DDB_G0291322, DDB_G0291486, DDB_G0291612, DDB_G0291716, DDB_G0291732, DDB_G0291904, DDB_G0291908, DDB_G0292024, DDB_G0292108,
DDB_G0292138, DDB_G0292140, DDB_G0292186, DDB_G0292246, DDB_G0292290, DDB_G0292354, DDB_G0292448, DDB_G0292454, DDB_G0292472, DDB_G0292550, DDB_G0292744, DDB_G0292834, DDB_G0292876, DDB_G0292920, DDB_G0292990, DDB_G0293064, DDB_G0293118, DDB_G0293190, DDB_G0293252, DDB_G0293292, DDB_G0293382, DDB_G0293410, DDB_G0293414, DDB_G0293478, DDB_G0293792,
DDB_G0293800, DDB_G0293846, DDB_G0293866, DDB_G0293934, DDB_G0294629, DDB_G0295785, DDB_G0295843, ddx10, ddx3, ddx31, ddx47, ddx49, ddx51, DG1124, drnA-1, drnA-2, drpp20, dtymk, dyrk1, ecd, efa1G, elp3, exdl2A, exdl2B, fhkB,
fhkC, fhkD, fhkE, gemin2, gemin5, glkA, gpbB, gskA, gtaF, gtaG, gtaH, gtaI, gtaJ, gtaK, gtaL, gtaQ, gtaT, gtaX, gtr1, H2Av1, H2Av2, H2Bv1, H2Bv2, H3v1, H3v2,
helB1, helC, helE, hspH, I6KA, ifkA, ifkB, ifkC, itpa, jcdH, kif13, lis1, ltv1, maea, mobA, mobB, mobC, mps1, msh1, msh3, msh4, msh5, mtmr15, nedd8l1, nedd8l2,
nek2, nol9, nvl, nxnB, parG, pkgB, pkgC, plk, pncA, pno1, ppp2r4, pppB, ppr2, prkab, prkag, psmD13, psmD14, psmD4, psmD6, psmD8-1, psmD8-2, psmD9, psmE4, psmG1, pten,
pus1, pus7, pwp1, rad18, rad54b, rcnA, rdeA, rgn, rps3, rtc1, senp8, sir2A, sir2C, sky1, smg1, spyA, tal, tbcB, TFIIIC3, tnpo, top3, ttc4, tubC, uae1, ube1c,
ube2c, ube2n, ube2v, ubqO, usp12, usp7, wdr68, wrn, xrn1, yod1

Genes annotated directly: is active in, IBA | located in, IEA (230):
DDB_G0283681 DDB_G0288827 asf1 polB DDB_G0281111 DDB_G0287899 clp1 anapc11 DDB_G0278015 DDB_G0272158 ubqH DDB_G0278269 smc1 cpsf1 polZ cand1 hbx8 snf12-1 DDB_G0279565 pyrK DDB_G0268506 tupA DDB_G0282747 DDB_G0272690 DDB_G0272070
DDB_G0292874 DDB_G0269800 DDB_G0278493 DDB_G0288227 srfC usp39 DDB_G0271292 DDB_G0288087 DDB_G0268038 mnd1 ddx42 mybD rexo4 ubqC msh2 bre1 DDB_G0283157 DDB_G0286539 DDB_G0270384 ublcp1-2 DDB_G0292710 prpf39 DDB_G0273869 uglA rmp
DDB_G0284387 mcm9 bzpK DDB_G0274327 DDB_G0275365 rfc2 ncbp2 hbx2 DDB_G0268216 ncbp1 DDB_G0284171 DDB_G0269278 rbbD eco1 DDB_G0279003 mybQ ublcp1-1 ogg1 isw mybO prmt5 ubqA ubqI nfyC-2 DDB_G0291836
DDB_G0293012 rfc3 mcm4 DDB_G0278479 srfD drap1 DDB_G0284175 DDB_G0280705 DDB_G0279287 rfc1 DDB_G0278963 mybN bzpC rad4 DDB_G0279107 rfc5 bzpQ H2AZ DDB_G0272740 uglB DDB_G0275335 ubqB nfyC-1 ercc6 DDB_G0276569
DDB_G0267866 cupH bzpP rbx1 ubqJ rfc4 ubqG DDB_G0282215 DDB_G0281165 cycC DDB_G0267732 DDB_G0295715 lig3 DDB_G0279231 ipo4 DDB_G0278105 mcm3 DDB_G0290325 DDB_G0279181 DDB_G0288819 pARTf DDB_G0279205 BRIP1 xrcc1 nhp6
hbx11 bzpI DDB_G0291872 hbx9 DDB_G0289421 mybAA culC DDB_G0287815 med12 mcm8 lig1 bzpJ srfB H3a DDB_G0279177 DDB_G0293590 DDB_G0272318 DDB_G0275113 cdk7 hbx3 DDB_G0284355 pabpc1A DDB_G0285805 cycH rexo1
ubc9 atr1 mcm6 mus81 mdn1 bzpR DDB_G0286405 DDB_G0279967 DDB_G0284227 H4b DDB_G0270054 DDB_G0293120 H3b DDB_G0291650 ubqF DDB_G0281763 hbx6 DDB_G0285205 DDB_G0271886 snf12-2 cupI xrn2 TFIIIA DDB_G0269842 bzpD
hbx4 DDB_G0280259 H4a rad54 DDB_G0268132 apnA DDB_G0288447 DDB_G0293586 DDB_G0279321 DDB_G0268244 psmG2 DDB_G0289341 DDB_G0293636 fhkA bzpO apnB H2Av3 mcm2 DDB_G0291670 cdk9-2 DDB_G0277369 dstD mcm7 bzpS DDB_G0283201
wdr4 pabpc1B DDB_G0275621 DDB_G0291534 cdk9-1 tfdp2 DDB_G0290591 ubqN DDB_G0284837 DDB_G0281521 DDB_G0272758 papA DDB_G0269006 DDB_G0273125 sf1 rio2 bzpL DDB_G0278841 DDB_G0288089 DDB_G0291894 apeA zpr1 DDB_G0271948 DDB_G0272532 DDB_G0281519
DDB_G0284139 prmt1 snd1 bzpM ubqD

Genes annotated directly: is active in, IBA | located in, IEA; ISS (10):
- adrm1-1 (adhesion regulating molecule family protein)
- adrm1-2 (adhesion regulating molecule family protein)
- DDB_G0271052 (CHR group protein)
- DDB_G0282593 (XAP-5 protein)
- dnapkcs (DNA-dependent protein kinase subunit)
- mcm5 (MCM family protein)
- nap1 (hypothetical protein)
- repD (transcription factor IIH component)
- sf3b3 (CPSF domain-containing protein)
- tcea1 (RNA polymerase II elongation factor)

Genes annotated directly: located in, IEA (460):
DDB_G0269282, DDB_G0292464, paf1, hus1, hcpA, DDB_G0277383, stip-1, gins3, DDB_G0293102, prpf6, DDB_G0283901, nacA, DDB_G0289161, gtf2e1-1, DDB_G0289933, DDB_G0268024, ctnnbl1, rbsk, lsm6, DDB_G0292048, CSN5, DDB_G0284727, DDB_G0281835, gnl3, mybJ,
taf9, bud31, DDB_G0293562, cdc73, hbx14, DDB_G0289583, ndc80, DDB_G0267796, lyrm4, gtf2a2, DDB_G0284961, DDB_G0284871, DDB_G0271754, med16, rpc9, med28, med14, repB, gtf2h3, DDB_G0284201, med29, pprA, nfyB, ssrp1, cdc26,
prpf38b, DDB_G0274195, bzpH, taf1, DDB_G0268774, polA2, DDB_G0282431, mybI, DDB_G0275005, med20, gtf2h2, prp18, gtf2e2, rvb2, DDB_G0284731, pARTg, nup133, pms1, anapc6, mettl1, DDB_G0290105, DDB_G0289453, anapc8, DDB_G0273795, DDB_G0274367,
bzpF, med6, suvA, cdc20, prpf31, med24, ercc4, DDB_G0293222, wasA, stip-2, DDB_G0275159, arpG, psmD12, DDB_G0275707, ino80, snrpA1, DDB_G0283309, warA, DDB_G0294609, lin9, DDB_G0278945, utp5, DDB_G0275503, taf12, hira,
DDB_G0270446, DDB_G0278367, DDB_G0275859, DDB_G0287103, psmC1, DDB_G0280209, DDB_G0286523, DDB_G0268678, DDB_G0274841, DDB_G0293412, DDB_G0278761, ctr9, polD2, srrm1, DDB_G0280195, DDB_G0291310, rad9, gtf2e1-2, DDB_G0278271, spt16, adprt3, DDB_G0286613, rpc25-1, gtf2h4, icpA,
nup155, DDB_G0275409, cbfB, arpF, DDB_G0276085, DDB_G0268186, DDB_G0273201, abpF, DDB_G0269992, rcbA, DDB_G0279535, med18, hbx12, sf3b1, wdr12, mre11, DDB_G0269860, DDB_G0293622, drpp25, xpo6, gtf2f1, DDB_G0274687, DDB_G0292000, DDB_G0291466, mybH,
CSN2, DB10, med8, mybF, DDB_G0276109, DDB_G0280797, mybX, DDB_G0286135, DDB_G0273727, hcpC, prp40, DDB_G0269884, DDB_G0270388, DDB_G0289053, DDB_G0292240, DDB_G0289573, taf5, DDB_G0284641, dr1, exosc10, DDB_G0285493, DDB_G0270450, DDB_G0283845, bub3, rpc5,
DDB_G0282385, mgmt, rpc19, fip1l1, DDB_G0279179, DDB_G0281045, psmC3, med30, DDB_G0274269, DDB_G0284371, mybM, magoh, rpb11, eftud2, rpc2, gtf2f2, taf6, med15, DDB_G0282087, ppwd1, DDB_G0281839, fcpA, DDB_G0295793, DDB_G0280261, snrpE,
DDB_G0272871, DDB_G0279501, DDB_G0287267, psmC5, DDB_G0275433, DDB_G0284053, DDB_G0285853, DDB_G0270314, CSN1, rpa1, isy1, nacB, arpE, ranB, cblA-2, CSN4, aqr, DDB_G0269000, DDB_G0279821, svkA, gins1, tsg101, amiB, hbx7, DDB_G0275017,
DDB_G0287139, DDB_G0273841, med9, rvb1, nip7, ranA, DDB_G0274399, med17, DDB_G0287727, DDB_G0271798, DDB_G0270266, DDB_G0272264, rpc3, CSN8, bzpE, ybl1, uch2, ppil2, DDB_G0279699, uba2, hbx13, adprt4, sti1, DDB_G0271272, DDB_G0291838,
DDB_G0285269, DDB_G0288453, gmfA, med23, med4, rpb12, gcn5, DDB_G0279005, rpc25-2, rfa1, polA1, snrpD3, gtf2h5, cblA-1, DDB_G0288355, bzpG, DDB_G0271690, DDB_G0286941, leo1, DDB_G0271396, orcF, snrpD1, ctdspl2, DDB_G0268224, DDB_G0279531,
DDB_G0285233, helD, mybS, hcpB, DDB_G0289141, sf3b2, rpc4, rbm8A, DDB_G0270156, syf2, thoc2, E2F, DDB_G0288747, psmC6, mpp10, DDB_G0277941, DDB_G0283075, DDB_G0286219, anapc3, DDB_G0285275, DDB_G0278179, trfA, DDB_G0286805, rad1, DDB_G0277787,
mad1, med1, DDB_G0267512, armc8, DDB_G0282187, DDB_G0285377, DDB_G0269502, limE, DDB_G0277807, gflC, DDB_G0281621, cdc45, rpb2, CSN6, DDB_G0271832, snwA, DDB_G0273285, u2af1, sf3a3, psmC4, DDB_G0276783, DDB_G0288967, DDB_G0284147, prpf38a, prpf3,
DDB_G0280527, med7, rpc11, DDB_G0276977, mybP, DDB_G0268358, nol10, DDB_G0271088, DDB_G0268036, helA, DDB_G0278233, med22, drpp30, cdh1, DDB_G0295733, gins4, sympk, DDB_G0270966, DDB_G0279693, rpc34, DDB_G0294290, pabpn1, gtf2a1, DDB_G0269486, DDB_G0270496,
DDB_G0282427, gins2, helB2, DDB_G0288663, gtf3c5, med27, orcC, DDB_G0288665, pop1, rpb6, DDB_G0286297, DDB_G0278049, DDB_G0291896, rpb7, slbp, DDB_G0280251, rpb10, snrp70, DDB_G0291285, DDB_G0270816, DDB_G0279267, med10, hop2, DDB_G0291400, anapc5,
DDB_G0267642, cpsf4, DDB_G0280451, rpb3, rpb5, nfyA, med21, DDB_G0284021, gtf2h1, DDB_G0267638, DDB_G0287073, arkA, DDB_G0269312, DDB_G0268092, anapc7, capB, DDB_G0289415, slu7, cpsf2, DDB_G0284785, sf3b4, DDB_G0278701, jcdI, u2af2, snrpC,
sae1, mybL, cnrP, dhx8, CSN7, DDB_G0293300, sas10, DDB_G0282425, DDB_G0283189, DDB_G0278827, DDB_G0275403, DDB_G0284383, polD1, DDB_G0275633, cstf1, anapc10, nola2, DDB_G0282689, DDB_G0271400, ercc1, bms1l, rpc1, DDB_G0277487, med26, DDB_G0276675,
DDB_G0284195, hbx10, anapc4, spc25, ddx41, DDB_G0272056, ddx5, DDB_G0289199, wdr5, DDB_G0267904, taf11, DDB_G0288707, trmt5, DDB_G0270664, DDB_G0293918, DDB_G0291568, DDB_G0279661, CSN3, taf2, DDB_G0273109, DDB_G0279563, med31, DDB_G0282237, DDB_G0277033, DDB_G0269926,
DDB_G0278331, mlh1, med11, DDB_G0272054, DDB_G0284825, DDB_G0284289, mybK, DDB_G0293984, DDB_G0284217, rpa2

Genes annotated directly: located in, ISS (17):
arpD, cda, csnk2b, cstf2, dcp2, DDB_G0272178, DDB_G0274581, DDB_G0278981, DDB_G0286455, DDB_G0290229, ddx1, dst1, dst3, dst4, krsB, ndrC, rae1

Genes annotated directly: located in, ISS; IEA (89):
cpsf3, spf27, elp4, lsm3, dhx15, med19, DDB_G0283099, snrpB2, prp19, elof1, sf3a2, DDB_G0275351, snrpD2, DDB_G0285357, DDB_G0284507, mfap1, xrcc3, DDB_G0273139, gpn1, gpn3, spt5, lsm8, snrpb, spt6, DDB_G0282005,
crop, taf7, ints2, rpa5, jcdG, mms19, DDB_G0268064, uap56, DDB_G0273611, dhx16, xpot, lsm4, anapc2, txnl4a, rpl11, prmt2, smc2, top1, xpo4, thoc7, lsm2, DDB_G0285287, DDB_G0279251, ascc2, taf13,
DG1040, smc3, DDB_G0283649, ints6, rlp24, DDB_G0280285, elp1, DDB_G0269370, ddx20, pyroxd1, ddx6, cdc5l, rad50, fam96B, pif1, sf3b5, anapc1, phbB, lsm5, cwc2, DDB_G0269722, elp2, rpl5, xpo7, DDB_G0278819,
lsm7, psmC2, smc4, orcA, snrpG, xab2, tra2, wdr57, snrpF, smu1, sf3a1, rbbE, DDB_G0274777, ccdc94

Genes annotated directly: is active in, IBA | located in, ISS; IEA (31):
- bud32 (BUD32 family protein kinase)
- ddx17 (DEAD/DEAH box helicase)
- mrd1 (RNA recognition motif-containing protein RRM)
- top2 (DNA topoisomerase II)
- DDB_G0270580 (UPF0558 protein)
- DDB_G0288991 (hypothetical protein)
- xpo5 (armadillo-like helical domain-containing protein)
- repG (flap structure specific endonuclease 1)
- rbbB (ARID/BRIGHT DNA binding domain-containing protein)
- adi1 (ARD/ARD' family protein)
- H2AX (histone H2A)
- DDB_G0293498 (UBX domain-containing protein)
- nedd8 (ubiquitin-like protein Nedd8)
- smc6 (AAA ATPase domain-containing protein)
- DDB_G0279761 (G11 family protein kinase)
- smc5 (AAA ATPase domain-containing protein)
- gtf2b (transcription initiation factor IIB)
- cdk10 (CDK family protein kinase)
- DDB_G0279265 (UPF0559 protein)
- xpo1 (chromosome region maintenance protein 1)
- ufm1 (ubiquitin-like Ufm1 family protein)
- DDB_G0269816 (kin17-like protein)
- ascc3 (DEAD/DEAH box helicase)
- DDB_G0275929 (hypothetical protein)
- nosip (hypothetical protein)
- ragC (Ras-related GTP-binding protein)
- rad17 (hypothetical protein)
- DDB_G0275333 (ARID/BRIGHT DNA binding domain-containing protein)
- DDB_G0279593 (D111/G-patch domain-containing protein)
- ragA (Ras-related GTP-binding protein)
- maf1 (repressor of RNA polymerase III transcription)

Genes annotated directly: is active in, ISS | located in, ISS; IEA (5):
- ints7 (armadillo-like helical domain-containing protein)
- ints4 (HEAT repeat-containing protein)
- ints1 (integrator complex subunit 1)
- ints3 (integrator complex subunit 3)
- ints9 (integrator complex subunit 9)

Genes annotated directly: is active in, IBA | located in, ISS (12):
DDB_G0285871, psmD1, psmD2, DDB_G0283859, nmd3, dhx9, DDB_G0282409, DDB_G0291842, ubl5, pus3, PNKP, MYH

Genes annotated directly: located in, IEA; ISS (9):
rblA rrs1 spt4 xrcc4 orcE cstf3 DDB_G0279427 fsjC orcD

Shown not to apply (1):
- top2mt (DNA topoisomerase II): located in, IDA PMID:27520045

Identifier: GO:0005634
Synonyms: cell nucleus
Parent terms: is a intracellular membrane-bounded organelle
Child terms with annotated genes: nuclear envelope (85); nuclear lumen (433); nuclear protein-containing complex (580)
